Organism: Homo sapiens
Source: Harmonizome dataset HMDB Metabolites of Enzymes
Set type: metabolite
Association: protein-metabolite associations by manual literature curation
Measurement: association by literature curation

Genes (34):
- APOA1 (apolipoprotein A1)
- APOA4 (apolipoprotein A4)
- APOA5 (apolipoprotein A5)
- APOB (apolipoprotein B)
- APOC3 (apolipoprotein C3)
- APOE (apolipoprotein E)
- CD36 (CD36 molecule (CD36 blood group))
- CEL (carboxyl ester lipase)
- CES1 (carboxylesterase 1)
- CETP (cholesteryl ester transfer protein)
- CPT1A (carnitine palmitoyltransferase 1A)
- CPT1B (carnitine palmitoyltransferase 1B)
- CPT2 (carnitine palmitoyltransferase 2)
- DGAT1 (diacylglycerol O-acyltransferase 1)
- DGAT2 (diacylglycerol O-acyltransferase 2)
- LIPA (lipase A, lysosomal acid type)
- LIPC (lipase C, hepatic type)
- LIPE (lipase E, hormone sensitive type)
- LIPF (lipase F, gastric type)
- LIPG (lipase G, endothelial type)
- LPL (lipoprotein lipase)
- MGLL (monoglyceride lipase)
- MOGAT1 (monoacylglycerol O-acyltransferase 1)
- MOGAT2 (monoacylglycerol O-acyltransferase 2)
- MOGAT3 (monoacylglycerol O-acyltransferase 3)
- MTTP (microsomal triglyceride transfer protein)
- P4HB (prolyl 4-hydroxylase subunit beta)
- PLB1 (phospholipase B1)
- PNLIP (pancreatic lipase)
- PNLIPRP1 (pancreatic lipase related protein 1)
- PNLIPRP2 (pancreatic lipase related protein 2 (gene/pseudogene))
- PNPLA3 (patatin like domain 3, 1-acylglycerol-3-phosphate O-acyltransferase)
- PNPLA4 (patatin like domain 4, phospholipase and triacylglycerol lipase)
- SLC27A1 (solute carrier family 27 member 1)

Gene set: TG(15:0/20:3n6/20:1(11Z))
Link: http://www.hmdb.ca/metabolites/HMDB43492
